cellular response to stress
Homo sapiens, Gene Ontology annotations

Any process that results in a change in state or activity of a cell (in terms of movement, secretion, enzyme production, gene expression, etc.) as a result of a stimulus indicating the organism is under stress. The stress is usually, but not necessarily, exogenous (e.g. temperature, humidity, ionizing radiation).

Identifier: GO:0033554
Parent terms: is a response to stress; is a cellular response to stimulus
Child terms with annotated genes: DNA damage response (747); cellular response to starvation (174); regulation of mRNA stability involved in response to stress (1); stress-activated protein kinase signaling cascade (19); neuron projection regeneration (19); cellular response to heat (49); response to endoplasmic reticulum stress (229); cellular response to topologically incorrect protein (93); DNA protection (6); cellular response to water deprivation (2); regulation of translation in response to stress (21); cellular response to caloric restriction (1); cellular response to chemical stress (268); cellular response to cold (12); cellular detoxification of nitrogen compound (6); cellular response to anoxia (1); cellular response to hypoxia (133); cellular response to fluid shear stress (44); cellular response to sterol depletion (9); cellular senescence (49); cellular stress response to acid chemical (3); response to mitochondrial depolarisation (6); integrated stress response signaling (38); GDF15-GFRAL signaling pathway (3); stress-induced mitochondrial fusion (2)
Aspect: biological process
Further genes annotated only to more specific terms: 1516
Evidence codes: IDA direct assay; IEA electronic annotation; TAS traceable author statement

Genes annotated directly (12):
- AKT1 (AKT serine/threonine kinase 1): involved in, TAS
- ATG7 (autophagy related 7): involved in, IDA PMID:37943659
- ATM (ATM serine/threonine kinase): involved in, IDA PMID:37943659
- CHEK2 (checkpoint kinase 2): involved in, IDA PMID:37943659
- DELE1 (DAP3 binding cell death enhancer 1): involved in, IDA PMID:32132706; IDA PMID:32132707; IDA PMID:38340717
- METTL1 (methyltransferase 1, tRNA methylguanosine): involved in, IDA (part of RNA (guanine-N7)-methylation) PMID:37379838
- OMA1 (OMA1 zinc metallopeptidase): involved in, IDA PMID:32132706; IDA PMID:32132707
- PRKAA1 (protein kinase AMP-activated catalytic subunit alpha 1): involved in, IDA PMID:37079666
- SIRT3 (sirtuin 3): involved in, TAS
- SQSTM1 (sequestosome 1): involved in, IDA PMID:17580304; IDA PMID:37802024
- TRIM32 (tripartite motif containing 32): involved in, IDA PMID:37943659
- ULK1 (unc-51 like autophagy activating kinase 1): involved in, IDA PMID:25891078

Genes annotated directly: involved in, IEA (24):
- BID (BH3 interacting domain death agonist)
- XIAP (X-linked inhibitor of apoptosis)
- MAP2K4 (mitogen-activated protein kinase kinase 4)
- TRPA1 (transient receptor potential cation channel subfamily A member 1)
- BIRC8 (baculoviral IAP repeat containing 8)
- MAPK13 (mitogen-activated protein kinase 13)
- UBQLN4 (ubiquilin 4)
- STUB1 (STIP1 homology and U-box containing protein 1)
- KAT5 (lysine acetyltransferase 5)
- RPS6KA3 (ribosomal protein S6 kinase A3)
- MAPK15 (mitogen-activated protein kinase 15)
- RPS6KA6 (ribosomal protein S6 kinase A6)
- NLK (nemo like kinase)
- PDK3 (pyruvate dehydrogenase kinase 3)
- BAX (BCL2 associated X, apoptosis regulator)
- DERL3 (derlin 3)
- MAPK7 (mitogen-activated protein kinase 7)
- DERL2 (derlin 2)
- PDK1 (pyruvate dehydrogenase kinase 1)
- PDK4 (pyruvate dehydrogenase kinase 4)
- DERL1 (derlin 1)
- RPS6KA1 (ribosomal protein S6 kinase A1)
- MAPK12 (mitogen-activated protein kinase 12)
- PDK2 (pyruvate dehydrogenase kinase 2)
